Organism: Schizosaccharomyces pombe
Source: Gene Ontology annotations
Aspect: biological process
Evidence codes: IBA biological aspect of ancestor

Genes annotated directly: involved in, IBA (5):
- cut11 (spindle pole body docking protein Cut11)
- nup186 (nucleoporin Nup186)
- nup40 (nucleoporin Nup40)
- nup44 (FG-nucleoporin Nup44)
- pom152 (nucleoporin, transmembrane ring glycoprotein subunit Pom152)

Further genes annotated to more specific terms (2):
ely5 imp1

GO term: nuclear pore organization
A process that is carried out at the cellular level which results in the assembly, arrangement of constituent parts, or disassembly of the nuclear pore.
Identifier: GO:0006999
Synonyms: nuclear pore organisation
Parent terms: is a nucleus organization; is a protein-containing complex organization
Child terms with annotated genes: nuclear pore complex assembly (1); mitotic nuclear pore complex disassembly (1)
